GO term: cysteine-type exopeptidase activity
Species: Drosophila melanogaster
Database: Gene Ontology annotations
Description: Catalysis of the hydrolysis of C- or N-terminal peptide bonds in a polypeptide chain by a mechanism in which the sulfhydryl group of a cysteine residue at the active center acts as a nucleophile.
Identifier: GO:0070004
Parent terms: is a cysteine-type peptidase activity; is a exopeptidase activity
Child terms with annotated genes: cysteine-type aminopeptidase activity (3)
Aspect: molecular function
Evidence codes: IEA electronic annotation

Genes annotated directly (1):
- CG10098 (uncharacterized protein): enables, IEA

Further genes annotated to more specific terms (3):
- CG13423 (uncharacterized protein)
- CG33108 (uncharacterized protein)
- CG1440 (uncharacterized protein)
